Organism: Caenorhabditis elegans
Source: WormEnrichr library GO Biological Process GeneRIF
Set type: genes linked to the term through PubMed papers that mention both

Genes (84):
npp-14, vab-10, rho-1, unc-104, cccp-1, sax-3, snt-1, ced-10, myrf-1, sup-17, gdi-1, ccm-3, unc-6, lpr-1, arf-5, rab-10, eff-1, unc-112, acs-4, lgg-1, nhx-2, dyb-1, sax-7, let-23, pmk-3,
smn-1, pat-4, mec-6, poml-1, mig-10, glr-1, spd-2, chdp-1, vps-25, toe-2, grdn-1, vps-39, vps-22, cho-1, rab-5, agef-1, tbc-2, egl-19, let-653, ced-3, tsp-12, snf-10, ctn-1, cdk-1, rab-11.1,
vps-36, mec-4, lin-18, tsp-14, ajm-1, vps-34, fos-1, atg-9, cdc-42, gar-3, lgg-2, tcc-1, unc-101, erm-1, pbo-1, ire-1, che-10, lgl-1, vpr-1, spv-1, slo-1, gck-1, trx-3, ooc-5, myrf-2,
rei-1, rab-3, unc-2, enu-3.1, dat-1, baf-1, trx-1, cyk-4, slo-2

Gene list: protein localization to membrane (GO:0072657)
